GO term: calcium activated phosphatidylcholine scrambling
Species: Rattus norvegicus
Database: Gene Ontology annotations
Description: The movement of a population of phosphatidylcholine molecules from one leaflet of the plasma membrane bilayer to the opposite leaflet as a result of a calcium stimulus.
Identifier: GO:0061590
Parent terms: is a calcium activated phospholipid scrambling
Aspect: biological process
Evidence codes: IBA biological aspect of ancestor; ISO sequence orthology

Genes annotated directly (2):
- Ano6 (anoctamin 6): acts upstream of or within, ISO | involved in, IBA
- Plscr4 (phospholipid scramblase 4): involved in, ISO

Genes annotated directly: acts upstream of or within, ISO (4):
Ano7 Ano4 Ano9 Ano3
